Organism: Homo sapiens
Source: Harmonizome dataset GO Cellular Component Annotations 2025
Set type: cellular component
Association: gene-cellular component associations from curated gene annotations
Measurement: association by literature curation

Genes (62):
AKAP9, ANGEL1, ATP2C1, AZIN2, B3GAT3, BCL9, BET1, BLZF1, BOK, COPZ2, FKTN, GOLGA2, GOLGA6A, GOLGA6B, GOLGA6C, GOLGA6D, GOLGA8A, GOLGA8B, GOLGA8H, GOLGA8J, GOLGA8K, GOLGA8M, GOLGA8N, GOLGA8O, GOLGA8Q,
GOLGA8R, GOLGA8S, GOLGA8T, GOLGB1, GOLIM4, GORASP1, GORASP2, GPR108, HLA-G, HOOK3, IFT20, KDELR1, KDELR2, KDELR3, LRPAP1, MAP6, MAP6D1, MPPE1, PMEL, PTGES2, RAB18, RAB29, RAB30, RAB3GAP1, RETREG1,
RNF183, SCFD1, SCYL1, SLC35H1, TMED10, TMED5, TMEM165, TRAPPC3, TRAPPC3L, TRAPPC6A, TRAPPC6B, VPS13B

Set: cis-Golgi network
The network of interconnected tubular and cisternal structures located at the convex side of the Golgi apparatus, which abuts the endoplasmic reticulum. (Gene Ontology, GO_0005801)
Link: http://amigo.geneontology.org/amigo/term/GO:0005801
